Relations of Homo sapiens POLE4 in MSigDB transcription factor motif sets, through Pathway Commons

POLE4 has its expression controlled by E2F1; E2F4; RB1; TFDP1; TFDP2; ZBTB14.